Gene set: nucleus (part 1 of 2)
Species: Homo sapiens
Database: Harmonizome dataset COMPARTMENTS Text-mining Protein Localization Evidence Scores
Description: A membrane-bounded organelle of eukaryotic cells in which chromosomes are housed and replicated. In most cells, the nucleus contains all of the cell's chromosomes except the organellar chromosomes, and is the site of RNA synthesis and processing. In some species, or in specialized cell types, RNA metabolism or DNA replication may be absent. (Gene Ontology, GO_0005634)
Set type: cellular component
Association: protein-cellular component associations from automated text-mining of biomedical literature
Measurement: association by text-mining

Genes (4615):
FOS, TP53, ESR1, JUN, NFKBIA, AR, TNF, PPARG, AKT1, CCND1, NR3C1, PGR, CASP3, PCNA, CD4, STAT3, PTGS2, NPY, CREB1, POMC, INS, RELA, REL, IL6, CRH,
PARP1, IL1B, TH, HNF4A, XPO1, STAT1, ERBB2, VDR, PPARA, TGFB1, LEP, AHR, HMOX1, NR1H4, GNRH1, H3-3B, H3-3A, CDKN1A, ESR2, H3-7, BAX, TLR4, NFAT5, ATM, MDM2,
NR1I2, SST, NR1I3, NFE2L2, HSPA4, SMAD2, BRCA1, DNTT, RARS1, TAC1, ICAM1, HDAC9, CHAT, HMGB1, HIF1A, HNF1A, MAPK8, EGFR, LMNA, CDK2, HRAS, NPS, BIRC5, NOTCH1, SMAD4,
FOXO1, CDH1, SMUG1, H2AX, CYP1A1, CCL2, NR5A1, IFNA1, SMAD3, EGR1, KRAS, AIFM1, JAK2, TOP1, TNFRSF11B, ALB, CDKN2A, HNRNPC, GSTA2, AGRP, GSTA1, CDK1, GSTA4, MMP9, KEAP1,
SRC, GSTA3, IGF1, LGALS4, MKI67, CCNB1, CREBBP, SP1, SOD2, GLB1, CXCL8, NUCLEOLIN, PORCN, BCL2L1, HDAC1, IRF3, RAD51, BCS1L, PRL, HNRNPDL, PML, MYC, NFATC1, IL2, ANXA5,
CD34, RB1, PRKN, GAL, SIRT1, ALPL, MLH1, NPM1, ALPP, ALPG, PTEN, HCRT, CALB1, PRKDC, NGF, CDK4, RXRA, HSP90AA1, CSN1S1, MAPK3, TAT, TRH, NFIX, RELB, MRE11,
SREBF1, NCOA1, VCAM1, CCK, NFIC, SRSF2, CDK9, CDC20, NOS2, GHRL, CDKN1B, NTS, RBFOX3, MSH2, TLR2, NR0B2, BDNF, KLK3, H4C13, GAD2, BRCA2, H4C16, FGF2, H4C14, H4C3,
H4C2, H4C1, H4C5, H4C4, H4C12, H4C11, H4C9, H4C8, H4C15, H4C6, FBLL1, SMARCA4, FOXM1, CTNNB1, EMD, PDYN, NFIA, VEGFA, CARTPT, IRF1, PVALB, LEPR, HSF1, RNASEH2A, DECR1,
THRA, IKBKB, CASP8, RARA, NFKBIB, CALCA, NCOR1, CALB2, YY1, RAD50, ACHE, TERT, SRF, MYD88, H2AC18, H2AC19, H2AC20, HBE1, NFIB, GAPDH, PPIG, ACP3, CSF2, NANOG, RBPJ,
CALM2, CALM3, CALM1, CAT, CDX2, GSK3B, ZHX2, CCNT1, MYB, NR5A2, CD79A, SNRNP70, LEF1, CHEK1, MTOR, DAXX, STAT6, GHRH, SP100, MAPK14, NRAS, JUND, XRCC6, DNAH8, NKX2-1,
SMARCA2, MYOD1, EZH2, HNRNPA1, ETS1, BCL2, FGF1, FANCD2, MARS1, CYP3A4, MGAM, SRSF1, TBP, RUNX2, ACTG1, CCR5, DDX19B, GCG, NR0B1, ACTB, ESRRA, FASN, FOXP2, STAT2, FOSB,
APOBEC3G, WT1, HDAC3, MCM7, CASP9, MMP2, NF1, HNF1B, RAG1, PTPA, STAT5A, COPS5, STAT5B, MPO, HTR1A, SOCS3, DBH, BCL6, PPARD, DNMT3B, COIL, SELE, ACE, SMAD7, AXIN1,
PTH, DNMT1, CYP7A1, YBX1, TRAF6, HDAC2, KAT2B, NR3C2, FASLG, GATA4, OPRM1, NR4A1, ELAVL1, CD40, MATK, GPX1, TXN, CD68, CXCL10, PENK, LMNB1, BIRC3, NCOA2, MCM2, PABPN1,
BCL10, AFP, NOS3, SKP2, H2BC1, H2BC26, H2BC18, H2BC9, H2BC5, KLF10, CBS, H2BC7, H2BC4, TLR3, SYP, GCLC, NR4A2, TXNRD2, CLOCK, PNMT, FN1, SREBF2, TNFRSF1A, THRB, XIAP,
MYEF2, PDLIM7, IRF7, GFAP, CARD17P, SNRPA, GCK, NFE2, IL10, FOXP3, MECOM, SMN2, NCAM1, MIB1, BMI1, GTF2B, NR2F2, HTT, TSPO, GPX4, U2AF2, POLI, RAN, SOX2, UNG,
PDGFB, CRHR1, DICER1, DROSHA, WNT3A, CEBPB, KLF4, AVP, MEA1, VIM, OGT, GOT2, BCL3, BGLAP, NUP153, TG, CEBPD, JAK1, PRC1, HDAC4, TNFSF10, CDC6, FOSL1, ENO2, GPX5,
NR1H3, KRT7, GLI1, IL1A, EIF2AK3, FUS, LGALS3, AICDA, CYP1B1, LAMA3, INSR, SMARCB1, KAT5, NXF1, ALOX5, NUMA1, WRN, FANCA, LYZ, MYOG, MNX1, TARDBP, LBR, IL4, ESRRG,
CRABP2, AXIN2, CORT, CDK7, E2F4, MACROH2A1, RARB, BAG1, CRYZ, ARNT, PTHLH, CYP2B6, CD44, TFAM, RNASE1, SUMO2, MSH6, H2AB2, MACROH2A2, KISS1, H2AC11, H2AZ2, DNASE1, BIRC2, H2AC12,
RAG2, HDAC5, TCF3, H2AB1, H2AJ, H2AC17, H2AC14, H2AC7, ABCB1, ODC1, TRIM21, ANK1, BANF1, XPA, H2AC8, H2AC4, IFNB1, HBA2, CCND3, GRP, NUP98, ERCC1, NPPA, PTBP1, GATA3,
CD86, ATR, CYP1A2, PAX2, SOX9, KPNA2, MC4R, HBA1, SUMO3, PKM, GPER1, HSPA8, PMS2, TLR9, MARCHF7, SKP1, PAX8, PTTG1, TERF1, DKK1, TFAP2A, MX1, RHO, USF1, RAD52,
DHFR, HLA-B, RIGI, EWSR1, NFKB1, SHH, NUTF2, PER2, ZKSCAN7, THRSP, IRAK1, NFYA, UCN, MALT1, ITGA2, PYY, GAD1, PLK1, MAF, SRY, NFATC3, EEF1A1P6, CD19, IL3, GADD45A,
BMP2, CD40LG, CCND2, GMNN, ADCYAP1, NQO1, KHDRBS1, ZBTB16, SERPINE1, SMN1, ATXN1, KRT20, VIP, RET, CNR1, MED1, ENDOG, RUNX1, NRIP1, IRS1, YAP1, PTPN11, CDC25C, FUT4, HEXIM1,
MEN1, CCL3, GATA2, ALK, AMD1, GUSB, UBTF, EEF1A1, HNRNPK, CD38, NR4A3, NES, NR2C2, AGER, ABCA1, TFE3, MTA1, CUL1, XPC, RANBP2, CDC45, MBNL1, CTCF, OXTR, NR6A1,
MITF, DYRK1A, ZNF135, FOXO3, PAX5, CREM, BCL2L11, UGT1A1, SPP1, TICAM2, RAE1, PRMT1, CD5, NUP214, SLC17A6, CDT1, ETV4, POU5F1, AGT, PARG, CXCL1, MMP10, FGFR1, PLAU, TPH1,
MET, BCR, MAPT, RAF1, MMP1, ESRRB, UBE2H, WNT1, PPARGC1A, DNMT3A, FOXA2, TYK2, REN, MEF2C, IGF1R, ASXL1, TLR7, PSIP1, GHSR, RNASE3, NPB, FANCC, APC, HEATR6, RBP2,
FTL, APOE, PAX6, MRTFA, NR2E3, MLXIPL, ERBB4, CSN2, PKLR, CD80, TAF8, IGF2, KISS1R, JAG2, ETS2, MAP2, MAPK9, BRD4, FTH1, LIG4, BBOX1, NFATC2, HNRNPU, HLA-C, NFKB2,
GALP, ATXN3, CCL5, TOP3A, SATB1, PIAS1, ISG20, ITGAM, ZEB1, TOPBP1, GOT1, ILF3, DDB1, SUMO1, ID1, RANBP1, ERVW-1, EDN1, LMNB2, OGG1, CCN2, CSNK2A1, RIPK1, F2, MUC5B,
RPA2, DDX47, MYOCD, NONO, ATF3, CDK6, CDC14A, GDNF, RFC2, ATF2, PSMC6, CDC27, TACR1, CRP, VHL, PRM1, MMUT, PRKAR1A, RAC1, MECP2, FEN1, TIMELESS, GJA1, APBB1, RAC3,
PTCH1, LIG1, TF, ID2, NFATC4, HNRNPA2B1, NGFR, DGCR8, SUZ12, XRCC1, HSD3B1, MMP3, CPSF1, LCK, SYCP3, LHB, CYP2E1, RPS6KB1, GSAP, HDC, GSTP1, MMP7, RPS6KA5, TNFAIP3, MSH3,
PTPRD, CDC25A, FOXA1, ANG, PTPN12, MUC1, CTSK, PTPN3, IRF9, TUBA1A, CAMK2G, GAST, RANGAP1, NRL, CAMK2B, ERCC2, PRPF19, ELANE, MDC1, BDP1, MLANA, DTNA, LGALS1, NR1H2, MYCN,
ZMPSTE24, TRAF3, FKBP4, PPIA, MBP, CRYGS, MAPK1, CNTF, HSD11B2, BARD1, BMP4, PNOC, NCOA3, TOP2B, TGFBR1, TNFRSF1B, SPG7, KRT5, IL17A, DDC, STK11, NR1D1, GLUL, POU5F1B, SLC5A5,
RING1, SLBP, CDH2, CASP2, NRF1, DRD2, RGPD3, RCC1, SCARB1, LDLR, CHGA, OXT, SPO11, SUPT5H, RORA, CSPG5, NR2F1, CDK8, HLA-A, TYMS, CDKN1C, CDC25B, E2F1, LIG3, UGT1A6,
GPBAR1, TTR, TPR, RFC1, FBXO5, TRIM24, DCX, GHR, G6PC1, PRMT5, RARG, CPSF3, PPY, CARM1, FOXO4, SIN3A, ATXN7, PELP1, GZMB, GATA6, NSMF, RLN3, POLR2A, HDGF, NEUROD1,
NCOA6, CISH, AKR1B1, IL33, SLC2A1, USF2, ADAR, AREG, TINF2, HSPA1A, SYNE1, FADD, HMGA1, ADA, NR2F6, ERCC5, IL2RA, FGFR2, PBX1, CD36, BCHE, IRF2, NUP62, FBXW7, ERCC4,
PTMS, CXCL12, TIA1, ABL1, IGFBP3, TGFBR2, EIF4E, F3, TFRC, KNG1, ATF6, IRS2, RBP1, SARS1, XPO5, LIF, CRYAA, CRX, MCM3, RFC4, CCNA2, MAP2K4, NBN, DMPK, KPNA1,
POT1, GSR, PRLR, NOTCH2, RRM1, RFC5, CYP19A1, GRB2, MMP13, STN1, BTK, RFC3, RNF4, RAD9A, CABIN1, XRCC4, CDA, ERBB3, WNT5A, TIMP1, CCNH, GTF2I, NFYB, SLK, PRF1,
CCL13, B3GAT1, CASP6, CUL5, NTF3, HEY1, PLG, HMX1, CDC73, PABPC1, GABBR1, HSPD1, ATF4, NF2, MC3R, CAMK4, USP7, SKI, KDM1A, HIPK2, CBARP, SIRT2, CUX1, SYK, SNRPN,
AURKB, RBX1, ABCC3, PIAS3, NOTCH2NLA, CSF1R, LRP5, SH2D3A, UBE2S, FLT1, SCARB2, SLC6A4, SLC35A2, SMARCC1, HMGB2, MB, TNPO1, DUSP1, MYBL2, CHRNA4, PIAS4, MEIS1, COX4I1, RRM2, GTF3C1,
ABCB11, DNAJB1, BCKDHB, FBXO17, PIWIL1, G6PD, PRLH, DDIT3, AIRE, ATRIP, PDX1, SETD1A, SDF4, TYMP, SCD, BUB1B, CCNB2, ADCY2, SNRPD1, MIR21, CTBP1, STK38, CCL20, CASP7, SRSF3,
NUP107, CDC5L, ISL1, IFNA2, ISG15, NPFF, TGFB2, PTGS1, HBG2, SP6, CCKAR, MEF2A, RPS16, UBE3A, SIRT6, ATRX, SERPINB1, WEE1, SFRP1, DUSP6, FHL2, SGK1, SHBG, JUNB, DUT,
DHX8, ING1, POLG, SUN1, CYP2C9, LOX, TBX21, F8, RO60, PPP1CA, SRPK1, IFI16, MUC2, CHD4, CIITA, AGO2, HOXA9, DDX5, NFKBIE, CLU, NOTCH4, CA4, CDC42, TRIM37, IPO7,
IRF6, LTF, JAK3, RORB, POU2F1, GRIA1, SIRT3, KMT2A, JAG1, CRY1, DLL1, IRF4, GADD45B, SP3, CD7, FKBP5, TRRAP, UBE2K, CALR, CRHR2, ACKR1, NOD2, MYCL, SMAD5, FOXP1,
LEMD3, TEF, ACE2, SNRNP200, FYN, SMAD6, TRAF2, SGPL1, RGN, CA9, SMARCA5, STAT4, GH1, E2F3, ATIC, ABCG1, MED12, AKT2, PRDX5, EXO1, TSHB, RUNX3, DEK, CDK5, GCKR,
TAL1, DR1, FANCI, CD69, MAP4, SP7, GRIA4, RPA1, CAV1, MATR3, ELOB, LYN, PLAT, PTGDS, CBX5, PBRM1, PROX1, NOG, CDSN, RAD17, PLA2G1B, HOXD9, HMGA2, PER1, KRT8,
NTSR1, PPP2CA, PDPN, APAF1, NCOR2, CUL3, CYLD, LATS1, PHB1, PARP2, PROM1, RPL32, HBEGF, ESPL1, ARID1A, SLC2A2, EP300, ID3, UGT1A9, GCLM, NUP88, TRAF1, TWIST1, WWTR1, FZR1,
TNP2, MIF, SULT2A1, APOC3, DCTN1, CUL2, XBP1, PRM2, KLF1, MAP2K1, LMO2, UCP1, MSX2, FZD1, GTF2H4, CTSB, HSD17B6, TARBP2, CAST, VAV1, FGF4, RPS6, APP, CSTF2, NOX4,
TYRO3, CXCR4, CRY2, PLA2G4A, CENPF, PCGF2, TNS1, GRN, MAGOH, ILK, NR1D2, VWF, BECN1, HDAC7, TLR1, RNASEL, APOA1, UGT1A5, AMH, LY96, MSTN, CR1, FANCF, NFKBIZ, TECTA,
PGK1, TRADD, MBTPS1, MAFG, AGTR1, SALL4, PIN1, KDR, HUS1, MEF2D, UGT1A4, UGT1A10, TYR, PRIM1, PRPF8, SF1, FST, COL1A2, SSB, ARNT2, UGT1A8, UCN3, REST, MTA2, PTGES,
CCNC, ELOC, ABCG2, KRT19, SENP1, UGT1A7, ELL, STAR, FABP4, CD276, APOB, GLI2, HDAC6, CD33, SFPQ, EED, HNRNPL, HPGDS, MCM8, TFF1, HSF2, PMS1, PTH2, CELF1, BCL6B,
CXCL2, KPNB1, GABPB1, MSX1, ANXA2, CRABP1, TGM2, UGT1A3, CCNE1, PLEK, AK6, SAFB, MAGOHB, IVL, FGFR3, DVL1, RNPS1, PRKD1, ERN1, RBP3, PIK3CA, CYP27B1, IKBKG, GRIN2B, MVP,
BUB3, NPR1, SETD2, MNDA, KRT18, FLT3, CDC7, THPO, IRF5, TAP1, TNP1, CNTN5, BAG2, REM2, RXRB, TDG, TLR5, PGRMC1, CFD, SIAH1, CCR2, APOBEC3B, TBK1, TRPV1, CTSS,
MAF1, ZEB2, SLC10A1, RUNX1T1, DSPP, PLCG1, HSPA1B, OTX2, SIRT7, PRP4K, GRM5, IKBKE, ZNF436, SLC4A4, PRKD3, DIABLO, CCKBR, SUV39H1, SYCP1, PPP3CB, ZNF629, ZNF569, ZNF763, ZNF501, POLDIP3,
CENPV, VCP, MGMT, SAG, XRCC3, TCF4, RPS6KA1, CTLA4, LPA, ZNF44, HCFC1, DMD, CUL4A, GDF9, WWOX, RFX1, CTSD, PDCD4, CD83, IDH1, BTRC, RACK1, EIF2S1, TNFSF11, SERPINB6,
SNW1, SMO, MC1R, HTR3A, CASK, RXFP3, THBD, CIB1, TNPO3, PGF, MAVS, TJP1, TENT4A, TXNL4B, CRTC2, TLK1, CRYAB, SCGB1A1, RTF1, MSL2, TREX2, LPIN1, CNBP, GFI1, CYP2A6,
HNRNPD, SFRP2, TLE1, SIRT4, COL1A1, CTSL, KRT14, DNA2, PSEN1, CALCR, GATA1, ZFP36, ADM, DDX20, KMT2B, LRP6, SOX10, SH2D3C, SLCO1B1, GYPE, CTRL, RBBP4, BRIP1, NR2E1, KLF2,
SRSF5, BMP7, CCR7, CD22, FTO, PTPRC, CFTR, YBX3, IGHV3-30, MUS81, ELAVL3, IL5, IRAK4, HTN3, NBPF1, THY1, SSTR2, RANBP3, PRTN3, PTPN1, TNFSF13B, AIF1, FAT1, RETN, MMP11,
CDC23, SLU7, SOCS1, FOXL2, PRMT2, MCAT, HNRNPF, MAP4K5, IFI30, DHX15, SMARCE1, LDB1, PI3, PRNP, MUTYH, ABCC2, SERPINA6, NRG1, STK4, CPSF6, BST2, CTNND1, TCF7, FANCM, GLI3,
RAD18, RECQL4, NAMPT, FBXO32, CYP2D7, PRPF3, KITLG, TXNRD1, DUSP5, CYP2D6, DYRK1B, SMC3, RXRG, CSNK2B, SOST, MARK2, GRM1, PDGFA, TXNIP, SET, PPP1R12A, MGP, TCF12, RCOR1, ANAPC11,
ANXA1, GJA8, CYP26A1, DHX9, PPP3CA, FMR1, SF3A2, UIMC1, RBL2, IVD, E2F5, MYF5, PRCC, WARS1, CYP2C19, NEDD4, HLA-DRB1, HCRTR1, CD27, PPEF1, CS, GSTM1, HSD17B1P1, CDC16, OLIG2,
TAGLN, NHP2, SLC17A7, NOL3, DES, MAPK7, DBP, CCNG1, EGLN2, MLF1, UBP1, DDB2, THOC1, EBF1, PRDX1, CYP11B2, HK1, CENPB, TRIM5, FHIT, GLE1, PAK1, POR, IFNG, NME2,
RAD21, COMT, SUPT4H1, CRYBB1, CXCR2, HNMT, TFCP2, NMU, TPO, CSH2, SFN, RORC, SPIN3, GGT1, GLS2, PPP1CC, HOXB1, DIO2, HBB, FANCE, CD24, IL18, PHIP, VEGFC, FRY,
MAP3K5, PIDD1, EPO, EIF4A3, MPIG6B, MRTFB, MSH4, IFNA17, MTDH, PTPN2, PTGER4, NME1-NME2, SCN10A, BRD7, RUVBL2, TSC22D3, ACTL6A, RAD51C, PLCB1, FANCL, LPL, ACACA, CYP24A1, RIPK2, TSLP,
MAP2K3, GAP43, APOBEC3A, NUP133, NFIL3, E2F6, MTF1, SATB2, S100A9, HMGB3, KLF9, NTF4, REV3L, AMACR, CRYGC, NPRL3, PIAS2, NPAS4, UCP2, PPP4C, MAML1, S100A4, EFTUD2, SART3, NCBP2,
CAND1, CXCL9, PTGDR, CFAP20, XPOT, SIRT5, CRYGD, IAPP, PQBP1, SQSTM1, GLS, TACR3, PAX3, RFXANK, TCERG1, TFEB, OPRL1, CCL11, NR2C1, COLQ, CD6, CTBP2, TIMP2, FBXO43, MMP14,
NDN, ACAN, FSHR, ANP32A, TCEA1, IFIT1, GCH1, PDGFRB, MCM10, MAX, SUPT6H, MEFV, WDR77, MLLT1, SPI1, SLC18A3, MAOB, UPF1, IL13, HEY2, EIF4EBP1, PPP5C, PIP, MAPKAPK2, IGLL5,
PEBP1, MCM5, ATF1, IGFBP1, UBE2D2, NPHS1, PSPC1, IFIT2, GLP1R, IL32, ARPP21, FGF19, ZHX1, S100G, PRKAR2B, DCSTAMP, MAOA, PLK2, FOXC1, UBE2I, ZFPM1, IDO1, GZMA, ADIPOR1, SMARCC2,
TRIM28, PAX7, TAB1, TCF7L2, GZMM, TPI1, CA2, CLK1, STRAP, EGR2, ASCL2, AKAP8, NIPBL, SURF1, GPR162, NUPR1, NDUFA1, JUP, PPP1CB, CYP21A2, WDR5, FKBP1A, RNASEH1, S100B, DEAF1,
SFTPB, CSH1, GINS4, TNFRSF11A, SOCS2, BTG2, RNF2, MAP3K7, ABCG5, FGFR4, ARHGEF1, DNM2, HDAC8, NPAT, SNAI1, PALB2, IFNGR1, ELOA, CYP8B1, ING3, ANAPC5, CHKA, SIK1, KAT2A, RASSF1,
FABP6, GJA3, BLM, TWNK, DBF4, MCM6, RSF1, PRPF18, FOLH1, APEX1, GSTM2, CPEB1, MCRS1, S100A2, HK2, ASCL1, S100A6, RBM15, GNRHR, ASPSCR1, MED13, CTR9, NPC1, DKC1, KPNA3,
PRPF6, FUT3, SCAI, HMGCR, FES, SLC17A5, LALBA, CBFA2T3, HSD3B2, SSRP1, TIRAP, ATN1, CGA, IARS1, RNF31, GUCY2C, APOBEC2, DNAJA1, TSG101, GSN, KLF6, NOTCH3, HIPK3, SOX11, TRIM27,
LARS1, CDX1, MYH6, CSF1, RPS3, INHA, MNT, EPOR, NKX2-2, GRIK1, CCL4, ABCB4, CBX7, SDHB, PTN, IL1RN, FABP5, ACOT1, CADM1, HOXA5, RBSN, HDAC11, DGKZ, PHB2, IL7,
CXADR, CAMP, TOP2A, CRTC1, SFRP5, MANF, GYPC, IL7R, SCAP, B3GAT2, CITED1, CTSC, NT5E, BNIP3, JMJD6, IPO5, PAX9, PFKFB3, EDA, MIER1, PEG3, HAT1, PPP2CB, GPS2, NUP93,
MIR146A, RIPK4, ARRB1, VGF, MAFB, THBS1, H1-6, FOXG1, ONECUT1, HPSE, NPM2, LGALS3BP, RNF8, SLC6A7, GRPR, PITX2, GRM2, SRSF9, AGO1, ETV6, REXO2, MCM4, XAF1, IL1R1, WIF1,
CIZ1, PCCA, TAF15, ATG5, EDNRA, TANK, HOXB4, SS18, RCAN1, UHRF1, PCLAF, TGS1, ANKRD1, HES5, OSM, PRDM2, KHSRP, TLE5, HAND2, AHSG, HIPK1, THOC5, PLK4, DLK1, CCN1,
CLSPN, TGFB3, OGFR, COX5A, ADH1A, MED23, CCNK, DIS3, TNC, SF3A1, LTA, SELENOS, PAFAH1B1, CTNNBL1, CST3, PCK1, LSM11, ITPR1, ALYREF, CYCS, ADIPOR2, PPP6C, MXI1, MAPK11, MTA3,
SERPINA4, CTF1, NAB2, PPM1A, BRMS1L, UBE2N, NDRG1, HSP90AB1, CARD11, RRM2B, NUCB2, GDF5, RAD23B, KCNA1, ISYNA1, ING2, MRPS7, ZFYVE9, ING4, RHOB, HMBS, MMP8, NXT1, MLH3, BUB1,
ATOH1, CELF2, MCPH1, NELFCD, NOCT, MARK3, BIRC7, DEDD, CYP2C8, POLL, MAZ, XRCC2, TIPARP, IFNA21, LEO1, KLK15, FGD1, PSME3, RECQL, TRA2B, SPARC, DIO3, TLK2, EZR, DLX5,
HLA-G, B2M, PYCR1, PNMA2, CX3CL1, APOBEC3C, PTK6, PPP3CC, DDX23, CCNA1, RPL5, JAZF1, SF3B2, ACIN1, OPN4, COX5B, IGF2R, SAP30, PCK2, ZYX, CLEC10A, ENO1, HBZ, CD209, IBSP,
AFF4, KCNC1, CDC34, TMPRSS11D, PNN, WDHD1, PKN1, TBX5, PCBP1, GPI, EIF4G1, IGFBP5, NOD1, KLF5, CCL17, SOS1, PSMD14, BRMS1, VRK1, AKR1C3, IL15, RELN, TNIP1, SERPINA2, PIF1,
NUP155, DEFB4A, EPAS1, LORICRIN, CSK, PDE4A, FXN, REV1, MX2, MYH11, DHRS9, NUMBL, DNMT3L, HFM1, SMARCA1, BMP15, IPO13, CTCFL, EXOSC4, SUFU, MSH5, EPCAM, TCL1A, SAMHD1, GATA5,
ELAVL2, C9orf72, IDH2, HPR, TMEM11, CDK11A, EGLN3, FOXA3, SFRP4, PITX1, RAC2, SLC16A2, CAMKK2, FDFT1, CX3CR1, SCX, FLI1, CD163, AAAS, NUDC, NPW, FGF10, NOS1, TRIM15, TGM1,
GFER, TFB1M, SOX17, FOXE1, DDX39A, STRA8, SPEN, NMT1, PDGFRA, ADRB2, IRF8, HTATIP2, LRCH4, CXCL5, PCBD1, ALLC, CALD1, GRIN2A, SLPI, SMAD9, IFNAR2, APEH, SMURF2, TSN, NKRF,
FER, SOX4, ANAPC10, KLHL2, APPL1, A1CF, HAS2, MIP, TFIP11, RBMS1, MDK, MXD4, TRIM10, COPS2, PPID, TXNDC9, HSPA9, XRCC5, SNN, ADAM10, DAP, BAP1, H1-0, DDX1, TBX3,
GPX3, NOX1, NMNAT1, MAPRE2, NTHL1, APOH, HOPX, SIX3, HARS1, IMMT, GPC3, RPS6KB2, TRIM26, POLH, SLC6A2, CFLAR, AP1M2, LSM2, MYRF, NUP50, TSC2, STAG3, CP, DSE, TBR1,
TLR8, PBX2, MYCBP, POU3F2, CSTF3, LARP7, XRN2, NDUFS4, FRZB, TRIP6, GEMIN4, CDK19, LCOR, PSEN2, EBNA1BP2, NRGN, MAST4, U2AF1, TBX1, SON, DUOX2, SLC10A2, KDM2B, ANP32B, HAND1,
PLCZ1, SMPD2, NUTM1, SYMPK, PADI4, MYBBP1A, MLX, S100A10, NDUFB11, CCL19, PTH1R, CIRBP, NDEL1, IPMK, FUT2, SLX4, GP5, F2R, EPHX1, UTS2, GC, AHCTF1, ALDH1A2, SPHK1, TRAC,
AP2M1, ZNF143, GLRX, CYP2A13, PKD1, NOP58, SH2D1A, HOXA1, UPF2, FBP1, SHMT1, SETDB1, EDF1, NMD3, RAD23A, ITPR3, USP1, AFF2, NEDD8, YIPF1, RDH11, DACH1, IFNAR1, AURKA, TIMM8B,
WDR20, COL2A1, SELP, FANCG, SALL1, OLR1, SRPX2, CAPN2, UBA1, NFKBID, BRD2, DISC1, SMC1B, SNAPC1, HNRNPM, AFF1, STK3, ATAD2, GCM2, PRDX6, CCNT2, SERPINB3, DUOX1, PPARGC1B, NOP53,
PHAX, GRIA2, SRSF10, OAS1, PBK, DYRK2, ZIC1, EGR3, CTNNBIP1, LATS2, FSCN1, BHLHE40, CNTN2, GEMIN5, NLK, RCVRN, NPC2, FLNA, CBL, RERE, LCN2, SART1, BCL11B, NEUROG3, CFH,
LGR5, FABP7, CLEC3A, ARRB2, KAT7, ZNF222, FKBP2, MT2A, PSMA7, EIF6, LDHA, VIL1, HBG1, RNGTT, ERG, ACTN4, GNRH2, NBPF10, NOP10, RICTOR, IL11, TLR6, ITGA2B, H1-5, LAT,
POU2AF1, SSTR1, HSD11B1, HLA-DQA1, MED14, TOPORS, DCK, OTP, HCK, CLEC2B, SMURF1, CBX4, ZBTB7A, BACH2, EFNA5, SRSF4, GGT2P, ASH2L, SYNE3, ESAM, VCL, RGS2, STAB2, WTAP, TNFRSF12A,
KLK10, ALAS1, CHD3, YWHAE, CCAR2, IL17C, TRAF4, CBX8, CYP11B1, TPM1, BAZ2A, G3BP1, SYCP2, TERF2, ZNF346, SLCO1C1, PNISR, ZNF384, LCP2, DRD4, ALDH1A1, CHRD, IL2RG, TP73, HOXC8,
IL12B, THBS4, NCOA4, WNT7A, RYR1, SLC1A2, EREG, PLAGL2, GNA11, HSPB1, WDFY2, WNT10A, CA1, ID4, NOP56, NPBWR1, PRRC2A, EN2, FGF7, NPPB, ENY2, GJB2, ELF3, SAA1, TIPIN,
MBD4, DVL2, GTF2F1, RPE65, AJUBA, HGF, BCOR, DAPK3, MAD2L2, CCNDBP1, P4HB, POLR2G, STK26, NEIL1, LHCGR, NAA10, BAZ1B, CXCR3, ANAPC4, TFB2M, OCLN, NPAS2, MMP12, PUF60, HLA-DQB1,
ITGB3, RBM5, DUSP4, INSIG1, PSMC5, BCL9L, CCNG2, POU1F1, DNASE1L3, HPRT1, EOMES, ANGPTL4, TNKS, PIR, TMPRSS2, PSG5, CEBPE, GALR1, PCBP2, SRPK2, TSKU, MLXIP, MCRIP2, CDC37, ADARB1
